positive regulation of catalase activity (GO:1902553)
Homo sapiens, miEAA, GO Annotations indirect mature

microRNAs (12):
- hsa-miR-1247-3p
- hsa-miR-302a-5p
- hsa-miR-3160-3p
- hsa-miR-421
- hsa-miR-4487
- hsa-miR-455-3p
- hsa-miR-495-5p
- hsa-miR-558
- hsa-miR-5694
- hsa-miR-6499-3p
- hsa-miR-6516-5p
- hsa-miR-6771-3p
